# ulnar claw

Organism: Homo sapiens
Source: Harmonizome dataset HPO Gene-Disease Associations
Set type: phenotype
Association: gene-phenotype associations by mapping disease genes to disease phenotypes
Measurement: association by data aggregation

An abnormal hand position characterized by hyperextension of the fourth and fifth fingers at the metacarpophalangeal joints and flexion of the interphalangeal joints of the same fingers such that they are curled towards the palm. (Human Phenotype Ontology, HP_0001178)

Genes (8):
- EGR2 (early growth response 2)
- MPZ (myelin protein zero)
- NEFL (neurofilament light chain)
- PMP22 (peripheral myelin protein 22)
- HSPB1 (heat shock protein family B (small) member 1)
- PRX (periaxin)
- GDAP1 (ganglioside induced differentiation associated protein 1)
- SBF2 (SET binding factor 2)

Link: http://compbio.charite.de/hpoweb/showterm?id=HP:0001178
